# Fatty acid elongation

Organism: Homo sapiens
Source: miEAA, KEGG mature

microRNAs (468):
hsa-miR-607, hsa-miR-877-5p, hsa-miR-501-5p, hsa-miR-6134, hsa-miR-450a-1-3p, hsa-miR-4443, hsa-miR-3187-3p, hsa-miR-4668-5p, hsa-miR-2113, hsa-miR-3934-5p, hsa-miR-6865-5p, hsa-miR-6515-5p, hsa-miR-548aj-5p, hsa-miR-552-3p, hsa-miR-4280, hsa-miR-548c-3p, hsa-miR-330-3p, hsa-miR-24-2-5p, hsa-miR-378a-5p, hsa-miR-3689e, hsa-miR-4786-5p, hsa-miR-593-3p, hsa-miR-661, hsa-miR-4781-3p, hsa-miR-216a-5p,
hsa-miR-455-3p, hsa-miR-6851-5p, hsa-miR-100-5p, hsa-miR-4793-5p, hsa-miR-3689b-5p, hsa-miR-542-3p, hsa-miR-1468-3p, hsa-miR-218-5p, hsa-miR-331-3p, hsa-miR-411-5p, hsa-miR-147a, hsa-miR-29c-3p, hsa-miR-675-5p, hsa-miR-6879-3p, hsa-miR-339-5p, hsa-miR-548at-5p, hsa-miR-4306, hsa-miR-615-3p, hsa-miR-6870-3p, hsa-miR-5189-3p, hsa-miR-19b-3p, hsa-miR-619-5p, hsa-miR-590-3p, hsa-miR-302b-3p, hsa-miR-9-3p,
hsa-miR-508-5p, hsa-miR-124-3p, hsa-miR-4796-3p, hsa-miR-6780a-5p, hsa-miR-4731-5p, hsa-miR-6818-5p, hsa-miR-766-5p, hsa-miR-6752-5p, hsa-miR-548ai, hsa-miR-4514, hsa-miR-3148, hsa-miR-6855-5p, hsa-miR-7107-5p, hsa-miR-557, hsa-miR-3609, hsa-miR-6767-3p, hsa-miR-4753-5p, hsa-miR-4755-3p, hsa-miR-8485, hsa-miR-196a-3p, hsa-miR-7110-5p, hsa-miR-362-3p, hsa-miR-191-5p, hsa-miR-5703, hsa-miR-507,
hsa-miR-1205, hsa-miR-30e-5p, hsa-miR-1267, hsa-miR-6779-5p, hsa-miR-6862-3p, hsa-miR-486-3p, hsa-miR-7158-5p, hsa-miR-29a-3p, hsa-miR-548ag, hsa-miR-302a-3p, hsa-miR-625-5p, hsa-miR-16-5p, hsa-miR-4692, hsa-miR-192-5p, hsa-miR-548an, hsa-miR-4434, hsa-miR-4701-5p, hsa-miR-519c-3p, hsa-miR-6860, hsa-miR-8055, hsa-miR-4716-5p, hsa-miR-211-5p, hsa-miR-142-3p, hsa-miR-6865-3p, hsa-miR-3689a-5p,
hsa-miR-4748, hsa-miR-7160-5p, hsa-miR-320a-3p, hsa-miR-6880-5p, hsa-miR-4695-5p, hsa-miR-646, hsa-miR-744-5p, hsa-miR-6811-5p, hsa-miR-92a-3p, hsa-miR-324-5p, hsa-miR-6803-5p, hsa-miR-197-3p, hsa-miR-6849-3p, hsa-miR-588, hsa-miR-3680-3p, hsa-miR-130a-3p, hsa-miR-5009-3p, hsa-miR-6802-5p, hsa-miR-3605-5p, hsa-miR-10a-5p, hsa-miR-6513-5p, hsa-miR-665, hsa-miR-152-3p, hsa-miR-4685-5p, hsa-miR-6893-5p,
hsa-miR-185-5p, hsa-miR-520d-3p, hsa-miR-3689c, hsa-miR-7703, hsa-miR-526b-3p, hsa-miR-561-3p, hsa-miR-20a-3p, hsa-miR-6741-3p, hsa-miR-4423-5p, hsa-miR-4494, hsa-miR-1324, hsa-miR-6749-3p, hsa-miR-6840-3p, hsa-miR-4698, hsa-miR-216b-5p, hsa-miR-660-3p, hsa-miR-4537, hsa-miR-744-3p, hsa-miR-205-3p, hsa-miR-3689b-3p, hsa-miR-509-5p, hsa-miR-6732-3p, hsa-miR-766-3p, hsa-miR-10b-3p, hsa-miR-5683,
hsa-miR-4672, hsa-miR-4531, hsa-miR-454-3p, hsa-miR-6799-5p, hsa-miR-484, hsa-miR-6791-3p, hsa-miR-4772-3p, hsa-miR-3163, hsa-miR-190b-5p, hsa-miR-4665-5p, hsa-miR-1827, hsa-miR-1292-3p, hsa-miR-1910-3p, hsa-miR-494-3p, hsa-miR-6512-3p, hsa-miR-1227-5p, hsa-miR-548g-5p, hsa-miR-186-5p, hsa-miR-7158-3p, hsa-miR-4435, hsa-miR-6511b-5p, hsa-miR-451b, hsa-miR-6883-5p, hsa-miR-4260, hsa-miR-5010-5p,
hsa-miR-504-3p, hsa-miR-4524b-3p, hsa-miR-3689d, hsa-miR-650, hsa-miR-4708-3p, hsa-miR-6895-3p, hsa-miR-26b-5p, hsa-miR-499b-3p, hsa-miR-7108-5p, hsa-miR-301b-3p, hsa-miR-6771-3p, hsa-miR-6807-5p, hsa-miR-3926, hsa-miR-30b-5p, hsa-miR-301a-3p, hsa-miR-3680-5p, hsa-miR-24-1-5p, hsa-miR-3192-3p, hsa-miR-30a-5p, hsa-miR-6835-3p, hsa-miR-4635, hsa-miR-5193, hsa-miR-3714, hsa-miR-940, hsa-miR-4418,
hsa-miR-17-3p, hsa-miR-4762-5p, hsa-miR-5089-5p, hsa-miR-520b-3p, hsa-miR-6825-5p, hsa-miR-6790-3p, hsa-miR-3977, hsa-miR-30c-5p, hsa-miR-5680, hsa-miR-5590-3p, hsa-miR-548g-3p, hsa-miR-98-5p, hsa-miR-6720-5p, hsa-miR-30a-3p, hsa-miR-4771, hsa-miR-17-5p, hsa-miR-6818-3p, hsa-miR-5192, hsa-miR-1247-3p, hsa-miR-196a-5p, hsa-miR-6506-5p, hsa-miR-548ba, hsa-miR-6516-5p, hsa-miR-181a-5p, hsa-miR-874-3p,
hsa-miR-548a-3p, hsa-miR-6501-5p, hsa-miR-3166, hsa-miR-128-3p, hsa-miR-4638-5p, hsa-miR-4680-5p, hsa-miR-4724-5p, hsa-miR-20b-5p, hsa-miR-433-3p, hsa-miR-3160-3p, hsa-miR-6821-3p, hsa-miR-4464, hsa-miR-215-5p, hsa-let-7f-1-3p, hsa-miR-6844, hsa-miR-4516, hsa-miR-4474-3p, hsa-miR-3920, hsa-miR-193b-3p, hsa-miR-3170, hsa-miR-450b-5p, hsa-miR-106b-5p, hsa-miR-421, hsa-miR-6890-3p, hsa-miR-4644,
hsa-miR-519d-3p, hsa-miR-4793-3p, hsa-miR-4798-3p, hsa-miR-340-3p, hsa-miR-381-3p, hsa-miR-6836-5p, hsa-miR-3154, hsa-miR-302d-3p, hsa-miR-7847-3p, hsa-miR-5010-3p, hsa-miR-1236-3p, hsa-miR-3689a-3p, hsa-miR-5589-5p, hsa-miR-129-5p, hsa-miR-1229-3p, hsa-miR-1288-5p, hsa-let-7b-5p, hsa-miR-4466, hsa-miR-7-5p, hsa-miR-6784-3p, hsa-miR-122-5p, hsa-miR-372-3p, hsa-miR-6890-5p, hsa-miR-6132, hsa-miR-3612,
hsa-miR-6764-5p, hsa-miR-3689f, hsa-miR-3161, hsa-miR-3117-5p, hsa-miR-616-5p, hsa-miR-7702, hsa-miR-214-5p, hsa-miR-5189-5p, hsa-miR-5699-3p, hsa-miR-4768-3p, hsa-miR-30d-5p, hsa-miR-1283, hsa-miR-3677-5p, hsa-miR-7977, hsa-miR-4726-3p, hsa-miR-4649-3p, hsa-miR-151a-3p, hsa-miR-3123, hsa-miR-3620-3p, hsa-miR-939-3p, hsa-miR-6131, hsa-miR-4717-5p, hsa-miR-383-3p, hsa-miR-3122, hsa-miR-6867-5p,
hsa-miR-1-3p, hsa-miR-509-3-5p, hsa-miR-3667-3p, hsa-miR-3666, hsa-miR-3913-5p, hsa-miR-4525, hsa-miR-1909-3p, hsa-miR-5088-5p, hsa-miR-1227-3p, hsa-miR-520e-3p, hsa-miR-33a-5p, hsa-miR-4699-3p, hsa-miR-3120-3p, hsa-miR-1285-3p, hsa-miR-6722-3p, hsa-miR-3929, hsa-miR-4422, hsa-miR-6808-5p, hsa-miR-4803, hsa-miR-15b-5p, hsa-miR-4284, hsa-miR-4437, hsa-miR-149-3p, hsa-miR-204-5p, hsa-miR-548x-5p,
hsa-miR-548av-3p, hsa-miR-4789-3p, hsa-miR-5587-5p, hsa-miR-4723-5p, hsa-miR-2392, hsa-miR-1307-3p, hsa-miR-6894-5p, hsa-miR-30c-1-3p, hsa-miR-485-5p, hsa-miR-652-3p, hsa-miR-3675-5p, hsa-miR-4691-5p, hsa-miR-329-3p, hsa-miR-30b-3p, hsa-miR-4673, hsa-miR-373-3p, hsa-miR-3614-5p, hsa-miR-7705, hsa-miR-3129-5p, hsa-miR-99a-5p, hsa-miR-130b-3p, hsa-miR-520c-3p, hsa-miR-199a-3p, hsa-miR-6788-5p, hsa-miR-155-5p,
hsa-miR-499a-3p, hsa-miR-5186, hsa-miR-4645-5p, hsa-miR-541-5p, hsa-miR-599, hsa-miR-335-5p, hsa-miR-5001-3p, hsa-miR-18a-3p, hsa-miR-367-5p, hsa-miR-1273h-3p, hsa-miR-7111-5p, hsa-miR-103b, hsa-miR-21-5p, hsa-miR-6815-5p, hsa-miR-5692a, hsa-miR-513a-5p, hsa-miR-877-3p, hsa-miR-548f-5p, hsa-miR-520a-3p, hsa-miR-612, hsa-miR-500b-3p, hsa-miR-7106-5p, hsa-miR-30e-3p, hsa-miR-6827-3p, hsa-miR-598-5p,
hsa-miR-6837-5p, hsa-miR-4311, hsa-miR-2115-3p, hsa-miR-324-3p, hsa-miR-3663-5p, hsa-miR-6501-3p, hsa-miR-548s, hsa-miR-6870-5p, hsa-miR-208b-5p, hsa-miR-936, hsa-miR-203b-3p, hsa-miR-143-5p, hsa-miR-29a-5p, hsa-miR-8057, hsa-miR-6499-3p, hsa-miR-6751-5p, hsa-miR-9-5p, hsa-miR-6884-5p, hsa-miR-512-3p, hsa-miR-93-5p, hsa-miR-6835-5p, hsa-miR-190a-5p, hsa-miR-30d-3p, hsa-miR-142-5p, hsa-miR-30c-2-3p,
hsa-miR-6768-5p, hsa-miR-373-5p, hsa-miR-1915-3p, hsa-miR-548ah-5p, hsa-miR-1972, hsa-miR-633, hsa-miR-1234-3p, hsa-miR-8063, hsa-miR-5196-3p, hsa-miR-6836-3p, hsa-miR-24-3p, hsa-miR-6785-5p, hsa-miR-4493, hsa-miR-520f-3p, hsa-miR-3190-5p, hsa-miR-4430, hsa-miR-4722-5p, hsa-miR-5693, hsa-miR-382-3p, hsa-miR-4728-5p, hsa-miR-19a-3p, hsa-miR-26a-5p, hsa-miR-570-5p, hsa-miR-3187-5p, hsa-miR-3616-3p,
hsa-miR-132-3p, hsa-miR-6778-3p, hsa-miR-5698, hsa-miR-6792-3p, hsa-miR-4421, hsa-miR-6842-5p, hsa-miR-7113-5p, hsa-miR-3652, hsa-miR-208a-5p, hsa-miR-3135b, hsa-miR-1304-3p, hsa-miR-4252, hsa-miR-518a-5p, hsa-miR-193b-5p, hsa-miR-1273h-5p, hsa-miR-222-5p, hsa-miR-4478, hsa-miR-106a-5p, hsa-miR-527, hsa-miR-302e, hsa-miR-10b-5p, hsa-miR-4295, hsa-miR-548aw, hsa-miR-4720-3p, hsa-miR-4775,
hsa-miR-6511a-5p, hsa-miR-302c-3p, hsa-miR-510-3p, hsa-miR-519b-3p, hsa-miR-199b-3p, hsa-miR-519a-3p, hsa-miR-20a-5p, hsa-miR-6776-5p, hsa-miR-3145-3p, hsa-miR-4684-5p, hsa-miR-4762-3p, hsa-miR-6829-3p, hsa-miR-1275, hsa-miR-488-3p, hsa-miR-887-5p, hsa-miR-329-5p, hsa-miR-371b-5p, hsa-miR-3671
